Organism: Caenorhabditis elegans
Source: WormEnrichr library GO Biological Process AutoRIF Predicted zscore
Set type: genes predicted for the term from their co-expression with genes already linked to it

Genes (200):
aex-3 afd-1 ajm-1 alg-1 apa-2 apl-1 atgp-1 B0353.1 bam-2 blmp-1 C06B8.7 C11E4.6 C18C4.7 C34F6.10 cbp-1 cdh-1 cdh-3 cdh-9 cfi-1 chd-7 che-10 che-3 clec-78 col-76 col-99
crb-1 cst-2 daf-8 dapk-1 ddr-1 ddr-2 deb-1 dep-1 dip-2 dlk-1 dnbp-1 dys-1 eat-17 eef-1A.2 egl-15 egl-19 egl-30 egl-44 egl-8 emb-9 epg-5 ephx-1 epi-1 eps-8 exc-5
F10G8.8 F13D2.1 F14B8.5 F21C10.7 F26F12.3 F28C1.3 F39C12.1 F42C5.9 F43B10.1 F46H5.4 F54C8.6 F54D1.6 F55H12.3 fasn-1 fdgt-1 fhod-1 fln-2 frm-1 frm-5.1 frm-7 gck-4 gei-1 gei-8 gid-2 gldi-9
gogo-1 gon-2 grdn-1 hda-4 hecd-1 hgap-2 hlb-1 hpo-11 hum-4 ifo-1 itx-1 jac-1 jmjd-3.1 jph-1 K09F5.6 ketn-1 kin-29 kin-36 kpc-1 lam-1 lam-2 ldb-1 let-2 let-526 let-805
lim-8 lin-14 lin-17 lin-59 lrk-1 lrp-1 lrp-2 magi-1 mca-3 mig-38 mig-6 mlk-1 mrp-1 myo-3 myrf-2 ncam-1 nhr-119 nhr-3 nid-1 nlr-1 pac-1 par-1 pat-12 pat-2 pezo-1
plc-1 plx-1 plx-2 pod-2 ptp-1 ptp-3 ptrn-1 R07E4.1 R09E10.5 rbc-1 rga-9 rhgf-3 rig-1 rig-3 rpm-1 rsf-1 scd-1 sec-16A.2 sel-2 set-16 shn-1 slo-1 sma-1 sma-9 sorb-1
spc-1 ssl-1 sup-26 sup-37 syd-2 syg-1 syg-2 T04B8.5 T23F2.2 T28C6.7 tag-278 tbc-14 ten-1 tln-1 tmem-24 tpa-1 tps-1 ttyh-1 tub-2 uig-1 unc-116 unc-16 unc-33 unc-34 unc-44
unc-52 unc-53 unc-68 unc-70 unc-73 unc-82 unc-83 unc-89 vab-10 vab-19 ver-3 vhp-1 W01C8.5 W03G11.4 W06H8.6 wdfy-3 wdr-62 Y32H12A.8 Y39G10AR.11 Y43F8C.3 Y64G10A.7 Y75B8A.6 zfh-2 zfp-1 zoo-1

Gene list: phosphate ion transport (GO:0006817)
